TOR1
Saccharomyces cerevisiae, YeastEnrichr library PPI Hubs BioGRID 2018

Set type: interaction partners of the named gene

Genes (119):
ATG13, BEM2, BIK1, BIM1, CBC2, CCR4, CCT8, CDC14, CDC24, CDC33, CDC55, CHS1, CRM1, CTR1, DAL80, DAL81, DAL82, DNF2, DSN1, ECM33, ENA1, ENA2, ENA5, FBP1, FKS1,
FMP48, FPR1, FRE1, GAS1, GAS3, GAS5, GAT1, GCD14, GCN2, GLN3, GSC2, GYP5, GZF3, HEK2, HHF1, HHF2, HHT1, HHT2, HXT1, HXT2, HXT3, HXT4, HXT5, HXT6, HXT7,
ICL1, KDX1, KOG1, KSP1, LAS17, LGE1, LST4, LST8, MAF1, MDH2, MKS1, MPT5, MRH1, MSL5, MTF1, MYO2, NAM7, NCE102, NNK1, NPR1, PAB1, PBP1, PCK1, PEP1, PHO8,
PKH2, PMA1, PTR2, RCK1, RHO1, RTC1, RTG3, RVS161, SAC6, SAP185, SAP4, SBP1, SCH9, SEC61, SFP1, SHE4, SKY1, SLA2, SLG1, SLN1, SLT2, SNQ2, SRO7, SRP1, SRV2,
SSO2, STE2, SUR7, TAP42, TAX4, TCO89, TMA46, TOR2, TPD3, TPO3, UBP6, URE2, UTR2, VPS54, YLR108C, YOR1, YPK1, YPK3, YPT1
